negative regulation of interleukin-4-mediated signaling pathway
Rattus norvegicus, Gene Ontology annotations

Any process that stops, prevents or reduces the frequency, rate or extent of interleukin-4-mediated signaling pathway.

Identifier: GO:1902215
Synonyms: down regulation of IL-4-mediated signaling pathway; down regulation of interleukin-4-mediated signaling pathway; down regulation of interleukin-4-mediated signalling pathway; down-regulation of IL-4-mediated signaling pathway; down-regulation of interleukin-4-mediated signaling pathway; down-regulation of interleukin-4-mediated signalling pathway
Parent terms: is a negative regulation of cytokine-mediated signaling pathway; is a regulation of interleukin-4-mediated signaling pathway
Regulates: negatively regulates interleukin-4-mediated signaling pathway
Aspect: biological process
Evidence codes: IEA electronic annotation; ISO sequence orthology; ISS sequence or structural similarity

Genes annotated directly (2):
- Ptpn2 (protein tyrosine phosphatase, non-receptor type 2): involved in, ISS; ISO
- Ptprc (protein tyrosine phosphatase, receptor type, C): involved in, IEA; ISO
